Organism: Homo sapiens
Source: ChEA3, ARCHS4 co-expression library
Content: the 300 genes whose expression follows the factor's most closely across public RNA-seq samples

Co-expressed genes (300):
HOXC4, ENO1P3, OR4A42P, HOXB5, HOXA5, DRD5P2, HOXA3, MTCYBP14, HOXB8, BNIP3P32, HOXA10, C1DP3, RPL19P13, ARFIP1, NANOGP3, RPSAP66, BPIFB4, HOXB3, HNRNPA3P5, COX6B1P6, HOXB9, HOXB6, SNRNP27, FDPSP5, KRT18P8,
OR5BT1P, HOXD3, HOXA7, FAM114A2, GUCY2GP, HOXC5, CDKN2A, TMX3, HOXC10, HOXC6, LMOD3, CEACAMP10, ZNF703, FRG2B, RPL23AP30, HOXA2, ZNF92, HOXA1, TEDDM1, ZNF503, SIX1, HOXA6, MT3, HOXD10, HOXA11,
HOXB2, JPH1, HOXD13, HOXB7, RPS29P26, UBE2M, PPP1R14B, FOXC1, HOXD11, PCDHGA7, FRG2EP, HOXB4, RAB7A, AKT1S1, HOXD9, GADD45A, THRB, NPM1P27, MTND2P23, DRD5P1, LBX1, IL12A, OSTCP8, SRM, RPL21P18,
TRIM47, UBE2SP1, HOXA9, RPL5P24, CHCHD2, SYNM, TRIP6, NAA10, NR2F1, NOL3, CDK16, ZNF358, NFIC, ZNF768, DLX4, HOXD4, CDH24, NBEAP3, MZT2B, KDELR1, HOXC9, EGLN1, SRSF9, ARC, TSHZ1,
POM121, GADD45GIP1, ADM, MTCO3P28, CLEC18B, EMD, TMOD4, CLPTM1, SELENON, SRPX, YBX3, KHSRP, FOXD1, POLR2A, CSNK1E, AK1, LMOD1, POLDIP2, RHEB, PTMS, TUSC1, GFER, PAX2, HOXD8, MRPS17P5,
TOB2P1, FAM3C2P, PCBP2, MAZ, MAST2, DOCK11P1, DPF3, SYPL2, NDUFB10, CHCHD10, PGAM2, FGFRL1, PKD1L3, ISL2, TMEM132E, MRPL37, CTDNEP1, TMEM229A, FHL1, HES4, ZNF3, SNTA1, STAC3, HDLBP, OR6Y1,
SLN, ERF, CEBPD, PLBD2, ENTREP3, BMP6P1, MT2A, RPL38P3, MTA1, PACSIN3, PSPH, HOXC11, SEMA6C, HSPB6, NXPH4, CDC34, TNNC2, WIZ, FHL3, CA9, GPR37, RPS2, TPST1, PHKG1, SAMD11,
PLOD3, COX6A2, SLC39A1, ATF3, FBP2, CHI3L1, PDAP1, ATN1, B3GALT6, UBE2S, EIF4A1P12, PSRC1, MDH2, FRMD7, TRIOBP, TNNT1, RCC1, PSMD8, ACTA1, MYBPC1, POM121C, SETD1A, AURKAIP1, POLD2, RPL23AP72,
SSPN, TNNI2, PDLIM4, EFEMP2, KLHL38, STUB1, SHISA4, SMTNL2, MYOT, AHCYL1, NME4, NT5DC2, CST3, DVL1, MYOZ1, LSM3P2, AMOT, CRTAP, CAPN3, TCEA3, PON2, RBM42, CHPF, ZNF598, SPRED2,
PIP5K1A, NOB1, MRPS2, ALDOA, MYLK2, PRKRA, GTPBP6, ACHE, HNRNPUL1, MAB21L2, GYS1, FITM1, ASB10, ANKRD23, MAFG, MACROD1, COPRS, MYF6, POLE4, MYL1, RAI1, EPDR1, TPM2, RBP1, TSC22D4,
CACNG1, FIBIN, CKM, TSR3, COQ8A, FBXO17, TBX1, FTH1P9, GPI, MT-ND1, SLC2A4RG, SH3BGR, METRN, NME2, YBX1, FASTK, MRPL12, IGF2BP2, DHRS7C, CHERP, PERM1, CIZ1, CLCN1, LZTS2, TNNT3,
GTPBP10, CASQ1, NIPSNAP2, MAPK12, POLR2J, NLGN2, TMUB1, CDKN2C, LMNB2, ATP6V0C, IGFBP7, CARM1, HJV, BAALC, PRKACA, DUSP13B, ZMYND19, MT-ND6, IFITM4P, DIRC3, NMUR2, INO80E, MRGBP, SLC4A2, FOXRED2

Transcription factor: HOXA4 (homeobox A4)
